immature B cell differentiation
Bos taurus, Gene Ontology annotations

The process in which a precursor cell type acquires the specialized features of an immature B cell.

Identifier: GO:0002327
Synonyms: immature B lymphocyte differentiation; immature B-cell differentiation; immature B-lymphocyte differentiation
Parent terms: is a B cell differentiation
Child terms with annotated genes: pre-B cell differentiation (2); transitional stage B cell differentiation (1)
Aspect: biological process
Evidence codes: IEA electronic annotation; ISS sequence or structural similarity

Genes annotated directly (3):
- SPIB (Spi-B transcription factor): involved in, IEA
- KIT (KIT proto-oncogene, receptor tyrosine kinase): involved in, ISS
- IRF2BP2 (interferon regulatory factor 2 binding protein 2): involved in, IEA

Further genes annotated to more specific terms (3):
RAG2, RAG1, TRAF3IP2
